# SPPL3

Organism: Homo sapiens
Source: miEAA, NPInter mature

microRNAs (74):
hsa-miR-1178-3p, hsa-miR-124-3p, hsa-miR-125b-2-3p, hsa-miR-1272, hsa-miR-1283, hsa-miR-1297, hsa-miR-132-3p, hsa-miR-148a-3p, hsa-miR-186-3p, hsa-miR-187-3p, hsa-miR-194-5p, hsa-miR-196b-3p, hsa-miR-199a-3p, hsa-miR-199b-3p, hsa-miR-21-3p, hsa-miR-212-3p, hsa-miR-221-3p, hsa-miR-222-3p, hsa-miR-223-3p, hsa-miR-26a-2-3p, hsa-miR-26b-3p, hsa-miR-300, hsa-miR-30a-3p, hsa-miR-30d-3p, hsa-miR-30e-3p,
hsa-miR-3121-3p, hsa-miR-3123, hsa-miR-3129-5p, hsa-miR-3148, hsa-miR-3168, hsa-miR-3171, hsa-miR-3179, hsa-miR-335-3p, hsa-miR-339-3p, hsa-miR-361-3p, hsa-miR-362-3p, hsa-miR-369-3p, hsa-miR-370-3p, hsa-miR-373-3p, hsa-miR-374a-3p, hsa-miR-374b-3p, hsa-miR-374c-5p, hsa-miR-381-3p, hsa-miR-4255, hsa-miR-4271, hsa-miR-4289, hsa-miR-4293, hsa-miR-4328, hsa-miR-449b-3p, hsa-miR-450b-3p,
hsa-miR-500a-3p, hsa-miR-501-3p, hsa-miR-513b-5p, hsa-miR-520d-3p, hsa-miR-524-3p, hsa-miR-545-3p, hsa-miR-548b-3p, hsa-miR-548c-3p, hsa-miR-548f-3p, hsa-miR-548k, hsa-miR-548t-5p, hsa-miR-548u, hsa-miR-548v, hsa-miR-562, hsa-miR-577, hsa-miR-590-3p, hsa-miR-616-3p, hsa-miR-627-5p, hsa-miR-628-3p, hsa-miR-646, hsa-miR-655-3p, hsa-miR-671-3p, hsa-miR-6835-3p, hsa-miR-760
